decreased size of the main body axis
Xenopus tropicalis, Xenbase phenotype annotations

An abnormal reduction in the size of the main body axis.

Identifier: XPO:0142042
Synonyms: abnormally small main body axis

Genes whose perturbation gives this phenotype (1):
- hif1a (hypoxia inducible factor 1 subunit alpha): morpholino injection PMID:35065905
